# capillary endothelium

Organism: Homo sapiens
Source: TISSUES (Jensen lab), knowledge channel; confidence from 1 to 5
Aspect: BrendaTissueOBO

The walls of capillaries are composed of only a single layer of cells, the endothelium.

Genes annotated directly (1):
- TBC1D8 (TBC1 domain family member 8): confidence 4, UniProtKB-RC

Identifier: BTO:0004954
Parent terms: is a blood vessel endothelium; part of capillary
